GO term: 3,4-dihydroxy-2-butanone-4-phosphate synthase activity
Species: Arabidopsis thaliana
Database: Gene Ontology annotations
Description: Catalysis of the reaction: D-ribulose 5-phosphate = (2S)-2-hydroxy-3-oxobutyl phosphate + formate + H+.
Identifier: GO:0008686
Parent terms: is a carbon-carbon lyase activity
Aspect: molecular function
Evidence codes: IBA biological aspect of ancestor; IDA direct assay; IEA electronic annotation

Genes annotated directly (3):
- GCH (GTP cyclohydrolase II): enables, IDA PMID:23203051; IEA; IBA
- RIBA3 (monofunctional riboflavin biosynthesis protein RIBA 3): enables, IEA; IBA
- RIBA2 (riboflavin biosynthesis protein): enables, IDA PMID:23203051; IEA; IBA

Shown not to apply (1):
- TFL2 (uncharacterized protein): enables, IDA PMID:23203051
